GO term: sodium ion homeostasis
Species: Homo sapiens
Database: Gene Ontology annotations
Description: Any process involved in the maintenance of an internal steady state of sodium ions within an organism or cell.
Identifier: GO:0055078
Parent terms: is a monoatomic cation homeostasis; is a inorganic ion homeostasis
Child terms with annotated genes: intracellular sodium ion homeostasis (28); renal sodium excretion (1)
Aspect: biological process
Evidence codes: IDA direct assay; IEA electronic annotation; IEP expression pattern; IMP mutant phenotype; ISS sequence or structural similarity

Genes annotated directly (9):
- CYP11B2 (cytochrome P450 family 11 subfamily B member 2): involved in, IMP PMID:9838244
- CYP4F2 (cytochrome P450 family 4 subfamily F member 2): involved in, IEP PMID:10660572
- CYP4A11 (cytochrome P450 family 4 subfamily A member 11): involved in, IEP PMID:10660572
- SLC9B2 (solute carrier family 9 member B2): involved in, ISS; IEA
- CYP4F12 (cytochrome P450 family 4 subfamily F member 12): involved in, ISS
- SCNN1A (sodium channel epithelial 1 subunit alpha): involved in, IDA PMID:24124190
- SCNN1B (sodium channel epithelial 1 subunit beta): involved in, IDA PMID:24124190
- SCNN1G (sodium channel epithelial 1 subunit gamma): involved in, IDA PMID:24124190
- SCN7A (sodium voltage-gated channel alpha subunit 7): involved in, IMP PMID:26537257; IEA

Genes annotated directly: involved in, IEA (4):
ATP1A1 EDNRA EDNRB MC3R

Further genes annotated to more specific terms (24):
ATP12A, ATP1A2, ATP1A3, ATP1A4, ATP1B1, ATP1B2, ATP1B3, ATP4A, ATP4B, CHP1, CHP2, FXYD1, FXYD3, FXYD4, FXYD5, FXYD6, FXYD7, SCNN1D, SLC12A2, SLC8A1, SLC9A1, SLC9A3, TESC, TMPRSS3
